Gene list: HMEpC_cell
Species: Homo sapiens
Database: Enrichr library Jensen TISSUES
Set type: genes or proteins expressed in a tissue or cell type
Resource: http://tissues.jensenlab.org/

Genes (27):
HRAS, ERBB2, EGF, AREG, ESR1, CDKN2A, ZC3HAV1L, AKT1, CCND1, ST14, ERBB3, SACK1C, CYP1B1, TP53, SACK1D, CDKN1A, UQCRC2, TRIM16, EGFR, CCN6, PCDHGB6, SIPA1L1, TERT, SACK1B, MYC,
ZNF217, RCN2
